# Recurrent metabolic encephalomyopathic crises-rhabdomyolysis-cardiac arrhythmia-intellectual disability syndrome

Organism: Homo sapiens
Source: Orphanet rare diseases and associated genes

Recurrent metabolic encephalomyopathic crises-rhabdomyolysis-cardiac arrhythmia-intellectual disability syndrome is a rare, genetic, neurodegenerative disease characterized by episodic metabolic encephalomyopathic crises (of variable frequency and severity which are frequently precipitated by an acute illness) which manifest with profound muscle weakness, ataxia, seizures, cardiac arrhythmias, rhabdomyolysis with myoglobinuria, elevated plasma creatine kinase, hypoglycemia, lactic acidosis, increased acylcarnitines and a disorientated or comatose state. Global developmental delay, intellectual disability and cortical, pyramidal and cerebellar signs develop with subsequent progressive neurodegeneration causing loss of expressive language and varying degrees of cerebral atrophy.

Associated genes (1):
- TANGO2 (transport and golgi organization 2 homolog): disease-causing germline mutation(s) (loss of function), PMID:26805781 PMID:26805782

Identifier: ORPHA:480864
Parent terms: is a Genetic cardiac rhythm disease; is a Genetic neurodegenerative disease; is a Other metabolic disease with epilepsy; is a Rare syndromic intellectual disability without multiple congenital anomalies/dysmorphic syndrome; is a Rare neurodegenerative disease
